Organism: Rattus norvegicus
Source: miEAA, GO Annotations indirect mature

microRNAs (2):
- rno-miR-146a-5p
- rno-miR-29a-3p

microRNA set: negative regulation of cardiac myofibril assembly (GO:1905305)
